Organism: Homo sapiens
Source: MSigDB 2026.2.Hs, GO biological process

Members (42):
EPM2AIP1, ENPP1, PPP1R3D, MIR195, PPP1R3A, SELENOS, GRB10, PPP1CA, PDGFB, MIR15B, INSR, PTH, IGF1, NFKB1, PPP1R3E, AKT2, MIR1271, HAS2, IRS1, PPP1R3F, INS, ADCY10, CLTC, AP2A1, IRS2,
SORBS1, TGFB1, PASK, PHKG2, PPP1R3C, GCK, PPP1R3G, AKT1, PHKA1, PPP1R3B, EGF, DYRK2, GSK3B, IGF2, INPP5K, GSK3A, KHK

Set: GOBP_REGULATION_OF_POLYSACCHARIDE_METABOLIC_PROCESS
regulation of polysaccharide metabolic process
Exact source: GO:0032881
